Transcription factor: ZNF703 (zinc finger protein 703)
Species: Homo sapiens
Database: ChEA3 tissue library, retina
Content: genes co-expressed with the factor in samples of this tissue

Co-expressed genes (299):
CAPN2, NEXN, ADRA1B, CALU, PALLD, PALM2AKAP2, EDEM1, LAMP1, FAM114A1, BAG3, SEC24D, IQGAP1, ARPC2, ADAM9, TLN1, TPM4, RHBDF1, ITGB1, TRAM2, ACTN4, DCBLD1, EHD2, SEC61A1, NR2F2, ACTN1,
RSU1, MYADM, TGFB1I1, TRIM8, VCL, PDLIM7, AC093616.4, FHL3, ECM1, ITGA5, CLIC4, PHLDA2, AXL, UCN2, SPEG, PPP1R9B, STK17B, CORO1C, ZYX, SWAP70, ATL3, CGB7, TAGLN2, ATP8B1, SH3BP4,
WDR1, PXDN, FRMD6, RUNX2, TP53, TSLIG3A, CCBE1, DLC1, PIP4K2A, WWC3, SSR3, GNA11, MAPKAPK2, TICAM2, GLIPR1, GNG12, ANO10, VEGFC, MYOF, BNC2, PDCD1LG2, QSOX1, LRRFIP1, DPP9, MYH9,
TAX1BP3, ARHGDIA, MAP7D3, BAX, LUZP1, CTTN, HACD2, ULBP2, STEAP3, ATP8B2, ELK3, MEX3D, C1QTNF9B, CSPG4, IL12A, FLNA, RHOA, MSRB3, GAS6, C11orf24, COL12A1, ADAMTS12, REEP3, SELPLG, LIMS1,
STARD5, ADAM12, DYSF, GJD3, TBXA2R, TWIST1, CLCF1, RAB11FIP5, CSK, LRRC8E, CREB3L2, EMP3, CREB3L1, LASP1, ARHGEF10, PLPP4, VASP, ACTB, ACTR2, RRAS, MOXD1, MBOAT7, MMP14, TRBV12-4, ADAT3,
SUSD5, CCN1, TUFT1, FLNC, ZDHHC7, TEAD3, PARP4, EIF2AK4, C12orf75, GBP1, RRBP1, GBP3, MAP7D1, ITGB5, PAPSS2, UBE2J2, CCDC9B, SHOX2, FERMT2, ILK, NFIC, RAI14, ANTXR2, BMAL2, CDC42EP3,
RAVER1, PICALM, PAWR, SPOCD1, EXT1, LRRC59, LRP1, LAMC1, STBD1, PABPC1, LOC440461, EIF3A, CTXN1, PSMD4P1, NAT1, ALCAM, CLMP, CBR3, MYLK, HTR1D, FAM120A, SLC25A1P5, TMOD3, KLHL5, AC108463.2,
MSN, KMT5A, TOR4A, CAVIN1, CANT1, GALNT2, HIC1, SRPX, KCTD9, ARSJ, PNPO, SERINC2, GATA6, PLCB3, SYNC, MYL12A, RRS1, ATP10A, UGDH, CUL4B, CHST3, RP11-529A4.4, MMP2, NDST1, SRPX2,
IKBIP, USP14, PARVA, SYDE1, FOSL2, MYL9, RP13-128O4.3, HSPB1, PCED1B, RARG, HTATSF1P2, HSF2BP, PSMD2, AC234582.1, TICAM1, NKX3-1, AIDA, PDLIM1, SCAF1, CSF1, SPCS3, SH3RF1, TUBB6, FLOT1, DCBLD2,
SLC16A13, SPATC1L, F3, UHMK1, SFRP1, SH3RF2, NKX3-2, HS3ST3A1, ARPC5, VIM, CALHM2, IFNWP19, CD99, NACC1, TPM1, DLG1, PKP2, LGALS1, ZCCHC24, RUNX1, TMEM263, TPM2, LRP10, LMNA, SPMAP2L,
BMP1, FOXA1, ANXA2, C17orf67, FAM86DP, ULBP3, FURIN, GLRX2, ARCN1, CITED2, S100A3, RALB, DIAPH3, GLTP, SSH1, MYO1C, FOXS1, PVR, REXO2, HTR7P1, ANKRD1, ITPKA, DAB2, ENTPD7, CDC42EP1,
TRIM6, GPR176, ANXA11, MAP3K3, ERLIN1, LPCAT2, MARCHF4, RNPEP, UCN, FAS, STAC, ELF4, LGALS2, EIF4G1, TEAD1, KANK2, MYL12B, ANXA5, TFDP1, FAP, PDLIM1P4, MSANTD3, SLC25A43, NIPA2
